# tRNA-guanosine(34) queuine transglycosylase activity

Organism: Sus scrofa
Source: Gene Ontology annotations
Aspect: molecular function
Evidence codes: IBA biological aspect of ancestor; IEA electronic annotation

Catalysis of the reaction: guanosine34 in tRNA + queuine = guanine + queuosine34 in tRNA.

Genes annotated directly (3):
- QNG1 (Q-nucleotide N-glycosylase 1): enables, IEA
- QTRT1 (queuine tRNA-ribosyltransferase catalytic subunit 1): enables, IEA; IBA
- QTRT2 (queuine tRNA-ribosyltransferase accessory subunit 2): enables, IEA

Identifier: GO:0008479
Synonyms: eTGT; queuine tRNA-ribosyltransferase; queuine(34) transfer ribonucleate ribosyltransferase; tRNA-guanosine(34) queuine transglycosylase
Parent terms: is a pentosyltransferase activity; is a catalytic activity, acting on a tRNA
